Set: PMC9723240-Table8.XLSX-Down-regulated 325-Gene Name
Species: Homo sapiens
Database: Enrichr library Rummagene signatures
Study: PMC9723240
Set type: gene sets mined from supplementary tables of open-access papers
Resource: https://rummagene.com/

Labelled down (117):
ABCA9 ABCB6 ADGRA2 ADGRG2 ADH7 AGBL1 AKAP6 ANKFN1 ANKRD37 ANKRD55 ASAP1 ATP6V1A ATP6V1B2 ATXN2L B3GAT1 CACNA1G CASK CD63 CLTC CNTNAP5 CPLANE1 CRYBB3 CTSO DAPP1 DCAF6
DDB1 DNAH8 DSEL EFNA5 EMID1 ENPP7 EPB42 FAM114A2 FAM120B FAM91A1 FAR1 FBXL20 FGFR1 FLT1 FUS GABRG2 GAL3ST2 GAL3ST3 GALNT5 GASK1A GK2 HCCS HOXC11 HYOU1 IL33R
INO80 IRF2BPL KIF18B KRT85 LAMA1 LETMD1 LRRC40 MAMDC4 MAP3K7 MASTL MGAT4B MICAL2 MRO MRPL47 MTCL2 MTERF4 MUC6 MYB MYO16 NEB NLK NLRC3 OFD1 OSBPL11 PAPSS2
PEG10 PIF1 PKD1 PLXNB2 PML POFUT3 POGLUT3 POM121L2 QRFPR RAD17 RASIP1 RBKS RNF6 RYR3 SCN2A SCN9A SELP SGF29 SGK2 SHARPIN SLC24A1 SLC6A14 SRRM2 SSBP2 STPG1
TAS2R3 TC2N TEKT3 THADA THBS2 TIMP1 TNFAIP2 TRRAP TSGA13 UBD VCPIP1 VIPR2 VWA3A XPNPEP2 YBX3 ZKSCAN2 ZNF281
